Transcription factor: ZNF687 (zinc finger protein 687)
Species: Homo sapiens
Database: ChEA3 tissue library, prostate
Content: genes co-expressed with the factor in samples of this tissue

Co-expressed genes (300):
DENND4B CRTC2 ADAR HCN3 PI4KB PYGO2 ARHGEF2 ZDHHC18 ARHGEF11 SMG5 C1orf56 EFHD2 PBXIP1 SLC39A1 PMF1 PRCC SEMA6C METTL25B THEM5 C2CD4D UBQLN4P1 SH2D2A SETDB1 ARNT SLC27A3
ABC13-48559800H2.1 VSIG8 MTX1 ZBTB7B ENTREP3 UBQLN4 RUSC1 RPL12P14 YY1AP1 KRT17P7 NLGN2 ELMOD1 RPL7AP15 LRRC71 RP11-216N14.5 RP11-175P13.3 PRUNE1 RP11-403I13.10 SCNM1 MINDY1 RUNX3 MTX1LP QPCTL AL365181.1 NTRK1
UBE2L5 CFAP45 RP5-849H19.2 RXFP4 POU5F1P4 ITGA2B GBA1 CACTIN SNHG28 AIM2 TIPE2 CTD-2547L16.3 DUSP23 H2BC20P S100A5 LYSMD1 FCER1A RP11-569G9.7 GAPDHP32 SNX27 BCAN ANKRD9 KRT8P45 RP11-540D14.8 RP11-603J24.7
TMCO2 VHLL RP11-82K18.2 RP11-190A12.7 RP11-430G17.1 RPL26P9 LENEP MROH7-TTC4 AQP10 CA14 RP4-717I23.2 CDC42SE1 CARM1 CDH24 RP11-558F24.2 TTC24 RP11-216N14.7 COX6CP13 ETV3L RP11-347J14.4 CTBP2P8 RP11-759F5.1 RP11-430H12.2 HORMAD1 TCF3
RPL39P6 RP4-620F22.3 MSTO2P NADK HSPE1P25 UBE2D3P3 UBE2Q1 MIOX RP11-101O6.2 MRPL53P1 KRT17P5 VPS72 RP11-363H12.1 FOXI3 FBXL12 RP11-272L13.4 FCRL6 RP1-228H13.2 GDPD2 RP5-1065J22.2 GAREM2 CD1D STRN4 RP11-272L13.2 RP4-728D4.3
MT2P1 CD1B SDHDP6 ENSA RAD1P2 USP21 AC243756.1 TCF24 RPS3AP12 MAP2K4P1 DCST1 ZNF74 RP4-604A21.1 CSF3R TRIM46 CD1C MNDA YTHDF2P1 OR10J2P MELTF FCGR1CP DBIL5P2 NRBF2P3 RP5-892F13.2 RPS13P2
PHC2 MPTX1 PADI2 CYCSP51 RP5-1118D24.2 USH1G TUBBP10 HMGN1P5 CHIAP1 RP11-666A1.7 RP11-404O13.4 CD1A RP11-451O13.1 RP5-908D6.1 RP5-1053E7.3 RP11-413E1.2 CTC-539A10.7 RP11-235D19.2 RP11-475E11.2 DPPA2 PIP5K1A PTAFR FGR MAP1S SETD1A
VRTN S100A3 FBXL19 AKR1B10P2 AC241585.1 ATP13A2 PRAMEF1 BLACE TNFSF11 UTS2 TNFRSF1B PADI4 THEMIS2 RAVER1 GNAT2 RP1-21O18.3 FABP2 CLCA3P FCRL3 CELF3 MFSD12 AL360294.1 FCRL1 LLGL1 PADI6
SF3B4 AC242988.1 S100A9 CTSS ABHD17A RP11-597G23.1 PRR27 MEF2D MTMR11 NAGPA CYCSP52 FCGR1A SPACA7 FLT4 SLAMF8 C2orf80 TBC1D10B EFNA4 TMEM221 NPM1P39 FAM171A2 S100A7A PLEKHM2 DHX37 CH17-270A2.2
ZNF574 MGAT5B FLAD1 NELFA RIMS3 ST8SIA6 CHRNB1 TRAF7 SRGAP2B RP4-593M8.1 RP3-477M7.5 HSD3BP4 CXXC1P1 ANP32E XXBAC-BPG111L9.8 ANXA9 ADD2 GAD2 MAP2K7 MAPKAPK2 REXO1 MIER2 TSACC MADCAM1 LINGO4
SKOR2 SMAP2 PLCB3 SV2A INKA2 CD53 DNAJB7 APH1A SZRD1 DPF2 CERS2 APOC1P1 AC241377.1 ATP1B4 TCL1A RNF212 TRNP1 CEP85 RP11-182I10.2 PITPNM2 AC009977.1 TARS2 LLNLF-173C4.2 HSPD1P6 CDNF
GARIN2 CHD1L NKX2-4 RP11-334A14.2 RP11-462B18.1 PNMA2 CCDC142 XCR1 TMPRSS11BNL KLC2 CIMAP2 GATAD2B DVL2 FNDC7 FZD2 ABHD15 ANKRD55 FBXO6 PANO1 RP11-531F16.3 SEC63P1 RND2 KIRREL1 BCL9L FSD1
